DrugBank Drug Targets
Organism: Homo sapiens
Source: Harmonizome
Sets of proteins targeted by drugs by manual literature curation

## Regadenoson
Genes: ADORA2A

## CRA-024781
Genes: HDAC1

## Cilastatin
Genes: DPEP1, SLC22A6, SLC22A8

## (9r,10r)-9-(S-Glutathionyl)-10-Hydroxy-9,10-Dihydrophenanthrene
Genes: GSTM1, GSTP1

## 3-(3-FLUORO-4-HYDROXYPHENYL)-7-HYDROXY-1-NAPHTHONITRILE
Genes: ESR2, NCOA1

## 5'-Deoxy-5'-(Methylthio)-Tubercidin
Genes: MTAP

## GIBBERELLIN A4
A C19-gibberellin. (Chemical Entities of Biological Interest Ontology, CHEBI_32902)
Genes: AADACL2

## difluoro(5-{2-[(5-octyl-1H-pyrrol-2-yl-kappaN)methylidene]-2H-pyrrol-5-yl-kappaN}pentanoato)boron
Genes: PPARG

## 1-Beta-Ribofuranosyl-1,3-Diazepinone
Genes: CDA

## Amyl Nitrite
A nitrite ester having n-pentyl as the alkyl group. (Chemical Entities of Biological Interest Ontology, CHEBI_55344)
Genes: ALDH2, NPR1

## Gentamicin
Genes: LRP2, SLC22A6

## SR 31747
Genes: SIGMAR1

## N-(4-carbamimidoylbenzyl)-1-(4-methylpentanoyl)-L-prolinamide
Genes: F2

## Melphalan
A phenylalanine derivative comprising L-phenylalanine having [bis(2-chloroethyl)amino group at the 4-position on the phenyl ring. (Chemical Entities of Biological Interest Ontology, CHEBI_28876)
Genes: SLC22A3, SLC7A5

## 5-(1,4-DIAZEPAN-1-SULFONYL)ISOQUINOLINE
Genes: PKIA, PRKACA, ROCK1, ROCK2

## Phosphatidylethanolamine
Genes: PROCR

## 2-Aminobenzoic Acid
An aminobenzoic acid that is benzoic acid having a single amino substituent located at position 2. It is a metabolite produced in L-tryptophan-kynurenine pathway in the central nervous system. (Chemical Entities of Biological Interest Ontology, CHEBI_30754)
Genes: DAO, IL4I1

## Floxuridine
Genes: TYMP, TYMS

## Tmr
Genes: ACTA1

## Pyridostigmine
Genes: ACHE, BCHE

## 4-(2-AMINOETHYL)BENZENESULFONAMIDE
Genes: CA2

## Forskolin
A labdane diterpenoid isolated from the Indian Coleus plant. (Chemical Entities of Biological Interest Ontology, CHEBI_42471)
Genes: ADCY2, ADCY5, GNAS

## Galsulfase
Genes: PLIN3

## Dpb-T
Genes: NT5M

## Afelimomab
Genes: TNF

## PN0621
Genes: TNF

## lidocaine patch
Genes: CYP1A2

## 2-[2-(4-CHLORO-PHENYLSULFANYL)-ACETYLAMINO]-3-(4-GUANIDINO-PHENYL)-PROPIONAMIDE
Genes: F2

## Stannsoporfin
Genes: HMOX1, HMOX2

## 12-Hydroxydodecanoic Acid
A medium-chain fatty acid that is the 12-hydroxylated derivative of lauric acid. (Chemical Entities of Biological Interest Ontology, CHEBI_39567)
Genes: ADH5

